# Ehlers-Danlos syndrome musculocontractural type 1

Organism: Mus musculus
Source: Rat Genome Database disease ontology annotations
Evidence codes: IAGP association of genotype and phenotype; ISO sequence orthology

An Ehlers-Danlos syndrome that is characterized by distinctive craniofacial dysmorphism, congenital contractures of thumbs and fingers, clubfeet, severe kyphoscoliosis, muscular hypotonia, hyperextensible thin skin with easy bruisability and atrophic scarring, wrinkled palms, joint hypermobility, and ocular involvement and that has material basis in homozygous or compound heterozygous mutation in the CHST14 gene on chromosome 15q14.

Genes annotated directly (1):
- Chst14 (carbohydrate sulfotransferase 14): IAGP from MouseDO; ISO from OMIM; ISO from ClinVar PMID:10766984; 3 more

Identifier: DOID:0080736
Synonyms: adducted thumb, clubfoot, and progressive joint and skin laxity syndrome; adducted thumb-clubfoot syndrome; adducted thumbs Dundar type; ATCS; CHST14-RELATED CONDITION; CHST14-RELATED DISORDERS
Parent terms: is a autosomal recessive disease; is a Ehlers-Danlos syndrome
